sperm mitochondrion organization
Canis lupus familiaris, Gene Ontology annotations

A process that is carried out at the cellular level which results in the assembly, arrangement of constituent parts, or disassembly of sperm mitochondria; the process in which they take on their characteristic morphology; they are flattened, elongated, and arranged circumferentially into a tight helical coil around the tail-dense fibers of the mature sperm.

Identifier: GO:0030382
Synonyms: sperm mitochondria organisation
Parent terms: is a mitochondrion organization
Aspect: biological process
Evidence codes: IBA biological aspect of ancestor; IEA electronic annotation

Genes annotated directly (1):
- SPATA19 (spermatogenesis associated 19): involved in, IBA; IEA
